Organism: Homo sapiens
Source: Harmonizome
Sets of genes/proteins extracted from pathway figures in research publications using optical character recognition, updated for 2024

GRB2, IL21R, JAK1, JAK3, MAK, STAT3 (PMC10526836__F1; Interleukin-21 Influences Glioblastoma Course: Biological Mechanisms and Therapeutic Potential (Pathway Figure Optical Character Recognition, ))
CCNB1, CDKN2A, MDM2, MDM4, MTR, TP53 (PMC3075259__F4; Data Integration Workflow for Search of Disease Driving Genes and Genetic Variants (Pathway Figure Optical Character Recognition, ))
CCND1, EIF4E, IRS1, PTEN, RHO (PMC2517145__F1; PI-3kinase pathway in hematopoietic stem cells and leukemia-initiating cells: a mechanistic difference between normal and cancer stem cells (Pathway Figure Optical Character Recognition, ))
SMAD2, SMAD3, TGFBR2 (PMC10244910__F10; Neferine attenuates development of testosterone-induced benign prostatic hyperplasia in mice by regulating androgen and TGFB/Smad signaling pathways (Pathway Figure Optical Character Recognition, ))
GUSB, RAN, RNF14 (PMC2695826__F2; Age-Related Decrease in Proteasome Expression Contributes to Defective NFKB Activation during Hepatic Ischemia/Reperfusion (Pathway Figure Optical Character Recognition, ))
BAX, BID, FADD, FAS, TNF (PMC3064425__F2; Dietary agents on the extrinsic and intrinsic pathways of apoptosis in prostate cancer (Pathway Figure Optical Character Recognition, ))
CUL1, CUL2, CUL3, RBX1, VHL (PMC10985007__F1; HIFs and NRF2, adaptive response systems to variable oxygen availability (Pathway Figure Optical Character Recognition, ))
APC, CD4, CD69, SPNS2, TLR2 (PMC10932966__F3; Distribution of S1P is strictly controlled and involved in innate and adaptive immunity (Pathway Figure Optical Character Recognition, ))
IRS1, PDK1, RAF1, RHEB, TSC1, TSC2 (PMC2518073__F8; Inhibition of mTORC1 leads to MAPK pathway activation through a PI3K-dependent feedback loop in human cancer (Pathway Figure Optical Character Recognition, ))
ADAM10, BMP7, HES2, HEY1, NOTCH1, PSEN1 (PMC2808058__F1; Schematic of the Notch pathway (Pathway Figure Optical Character Recognition, ))
GRB2, IGF1R, PIK3CA, PTEN, TSC1, TSC2 (PMC3233287__F2; Illustration of main mechanisms of trastuzumab resistance (in red) and targeted agents to circumvent resistance (in blue) (Pathway Figure Optical Character Recognition, ))
GRB2, IGF1, IL1B (PMC199174__F9; Models for the function of Ser307 phosphorylation (Pathway Figure Optical Character Recognition, ))
ATF4, ATF6, EIF2A, TRAF2, XBP1 (PMC2553363__F2; ER stress pathway (Pathway Figure Optical Character Recognition, ))
GH1, MTCH2, NTS, PALLD, TP53 (PMC2695822__F10; Display of genes with high expression in CT embryos (Pathway Figure Optical Character Recognition, ))
ADK, PURA, PURB (PMC2689231__F6; Purine biosynthetic pathway, showing protein abundance changes for the P (Pathway Figure Optical Character Recognition, ))
APC, CTNNB1, DKK1, NR3C2 (PMC10931375__F5; miRNAs targeting different components of the WNT signaling pathway to promote tumorigenicity (Pathway Figure Optical Character Recognition, ))
APC, ITCH, SMAD4, SMURF1, SMURF2, WWP1 (PMC1601946__F1; E3 ubiquitin ligases regulating the TGFB signaling pathway (Pathway Figure Optical Character Recognition, ))
ADA, AHCY, PNP, PPAT, UMPS (PMC2850427__F2; Simplified Overview of the Purine Metabolism PathwayThe scheme is derived from KEGG Pathways hsa00230 (purine metabolism) and hsa00240 (pyrimidine metabolism) (Pathway Figure Optical Character Recognition, ))
ATM, SMAD2, SMAD3, SMAD4 (PMC10647353__F6; Unraveling the Potential of miRNAs from CSCs as an Emerging Clinical Tool for Breast Cancer Diagnosis and Prognosis (Pathway Figure Optical Character Recognition, ))
ELN, GAN, PROC, TNF (PMC10041561__F15; Bakuchiol and Ethyl (Linoleate/Oleate) Synergistically Modulate Endocannabinoid Tone in Keratinocytes and Repress Inflammatory Pathway mRNAs (Pathway Figure Optical Character Recognition, ))
ADAM17, FAS, RIPK1, TNF, TRADD, TRAF2 (PMC10968836__F2; Comparison of the signalling pathways triggered by TNFR1, Fas and TRAIL agonist receptors (Pathway Figure Optical Character Recognition, ))
ADM, PAF1, SOX9, STAT3 (PMC10903154__F4; Hippo pathway dysregulation from pancreas precursor lesions to malignancy (Pathway Figure Optical Character Recognition, ))
ATF4, ATF6, EIF2A, IAPP (PMC2528859__F2; The UPR sensors PERK, IRE1A, and ATF6 control mRNA translation and transcriptional induction of UPR-regulated genes (Pathway Figure Optical Character Recognition, ))
C6, PTK7, TRIO, WNT11 (PMC3011268__F2; Regulation of Wnt signaling in Xenopus CNC (Pathway Figure Optical Character Recognition, ))
BMP4, EGF, FGF4, HGF, OSM, STH (PMC10887144__F1; In vitro liver organoid model creation (Pathway Figure Optical Character Recognition, ))
ACACA, ATR, CDC25C (PMC2564829__F7; Activated neutrophils induce an hMSH2-dependent G2/M checkpoint arrest and replication errors at a (CA)13-repeat in colon epithelial cells (Pathway Figure Optical Character Recognition, ))
GAB1, HGF, RHO, VAV2 (PMC14940__F10; A signaling pathway of c-Met for cell scattering (Pathway Figure Optical Character Recognition, ))
EGFR, KLF2, MEF2C, RHOA, SRC (PMC10526873__F2; G Protein-Coupled Estrogen Receptor (GPER) in Vascular Pathology and Physiology (Pathway Figure Optical Character Recognition, ))
CYP7A1, HNF4A, IL1B (PMC1526464__F8; Bile acid and cytokine inhibition of CYP7A1 gene transcription (Pathway Figure Optical Character Recognition, ))
CD28, CD4, LAT, LCK (PMC2845642__F2; Molecular Mechanisms of T cell Receptor and Costimulatory Molecule Ligation/Blockade in Autoimmune Disease Therapy (Pathway Figure Optical Character Recognition, ))

Collection: PFOCR Pathway Figure Associations 2024
